suppression of viral release by host
Gallus gallus, Gene Ontology annotations

A process in which a host organism stops, prevents or reduces the frequency, rate or extent of the release of a virus with which it is infected, from its cells.

Identifier: GO:0044790
Synonyms: down regulation of release of virus from host; down regulation of viral exit; down regulation of viral release; down regulation of viral release from host cell; down regulation of viral shedding; down-regulation of release of virus from host
Parent terms: is a defense response to virus
Aspect: biological process
Evidence codes: IBA biological aspect of ancestor; IEA electronic annotation

Genes annotated directly (2):
- PML (PML nuclear body scaffold): involved in, IBA
- PMLL (promyelocytic leukemia like): involved in, IBA

Genes annotated directly: involved in, IEA (8):
- CHMP3 (charged multivesicular body protein 3)
- MARCHF2 (membrane associated ring-CH-type finger 2)
- MID2 (midline 2)
- TRIM25 (tripartite motif containing 25)
- TRIM28 (tripartite motif containing 28)
- TRIM32 (tripartite motif containing 32)
- TRIM35 (tripartite motif containing 35)
- TRIM8 (tripartite motif containing 8)
